TG(22:2(13Z,16Z)/o-18:0/22:4(7Z,10Z,13Z,16Z))
Homo sapiens, Harmonizome dataset HMDB Metabolites of Enzymes

Link: http://www.hmdb.ca/metabolites/HMDB54632
Set type: metabolite
Association: protein-metabolite associations by manual literature curation
Measurement: association by literature curation

Genes (34):
- PLB1 (phospholipase B1)
- CPT1B (carnitine palmitoyltransferase 1B)
- PNLIP (pancreatic lipase)
- P4HB (prolyl 4-hydroxylase subunit beta)
- LIPF (lipase F, gastric type)
- MOGAT1 (monoacylglycerol O-acyltransferase 1)
- CES1 (carboxylesterase 1)
- LPL (lipoprotein lipase)
- APOA1 (apolipoprotein A1)
- PNPLA3 (patatin like domain 3, 1-acylglycerol-3-phosphate O-acyltransferase)
- APOB (apolipoprotein B)
- DGAT1 (diacylglycerol O-acyltransferase 1)
- MOGAT2 (monoacylglycerol O-acyltransferase 2)
- PNLIPRP1 (pancreatic lipase related protein 1)
- MTTP (microsomal triglyceride transfer protein)
- MOGAT3 (monoacylglycerol O-acyltransferase 3)
- APOC3 (apolipoprotein C3)
- CPT1A (carnitine palmitoyltransferase 1A)
- LIPC (lipase C, hepatic type)
- PNPLA4 (patatin like domain 4, phospholipase and triacylglycerol lipase)
- APOE (apolipoprotein E)
- PNLIPRP2 (pancreatic lipase related protein 2 (gene/pseudogene))
- CD36 (CD36 molecule (CD36 blood group))
- APOA5 (apolipoprotein A5)
- CEL (carboxyl ester lipase)
- APOA4 (apolipoprotein A4)
- CETP (cholesteryl ester transfer protein)
- LIPA (lipase A, lysosomal acid type)
- LIPG (lipase G, endothelial type)
- MGLL (monoglyceride lipase)
- CPT2 (carnitine palmitoyltransferase 2)
- LIPE (lipase E, hormone sensitive type)
- SLC27A1 (solute carrier family 27 member 1)
- DGAT2 (diacylglycerol O-acyltransferase 2)
